# cellular response to hypoxia

Organism: Homo sapiens
Source: Harmonizome dataset GO Biological Process Annotations 2015
Set type: biological process

Any process that results in a change in state or activity of a cell (in terms of movement, secretion, enzyme production, gene expression, etc.) as a result of a stimulus indicating lowered oxygen tension. Hypoxia, defined as a decline in O2 levels below normoxic levels of 20.8 - 20.95%, results in metabolic adaptation at both the cellular and organismal level. (Gene Ontology, GO_0071456)

Genes (103):
ACAA2 ADAM8 AKT1 ANGPT4 ANKRD1 AQP1 ARNT BAD BCL2 BMP7 BNIP3 CA9 CCNB1 CLCA1 CPEB1 CPEB2 CREBBP CUL2 E2F1 EDN1 EGLN1 EGLN2 EGLN3 EGR1 ELOB
ELOC EP300 EPAS1 EPO FABP1 FAM162A FMN2 FNDC1 GATA6 GNB1 GNGT1 HIF1A HIF1AN HIF3A HIGD1A HIPK2 HMOX1 HP1BP3 HYOU1 ICAM1 IRAK1 IREB2 KCND2 KCNK3 LMNA
MDM2 MDM4 MGARP MT3 MTOR MYOCD NDRG1 NKX3-1 NPEPPS OPRD1 P4HB PINK1 PMAIP1 PPARD PPARGC1A PRKAA1 PRKCE PTGIS PTGS2 RBX1 RGCC RORA RPS27A S100B SFRP1
SIRT1 SIRT2 SLC11A2 SLC29A1 SLC2A4 SLC9A1 SRC STC1 STC2 SUV39H1 SUV39H2 TBL2 TERT TP53 TRPC6 TWIST1 UBA52 UBB UBC UBE2D1 UBE2D2 UBE2D3 UBQLN1 UCN2 UCN3
VASN VEGFA VHL

Link: http://amigo.geneontology.org/amigo/term/GO:0071456
